regulation of bile acid biosynthetic process (GO:0070857)
Homo sapiens, miEAA, GO Annotations indirect mature

microRNAs (70):
- hsa-miR-331-3p
- hsa-miR-15a-5p
- hsa-miR-204-5p
- hsa-miR-181b-5p
- hsa-miR-214-3p
- hsa-miR-424-5p
- hsa-miR-548at-5p
- hsa-miR-335-5p
- hsa-miR-761
- hsa-miR-192-5p
- hsa-miR-491-5p
- hsa-miR-199b-5p
- hsa-miR-138-5p
- hsa-miR-181a-5p
- hsa-miR-133b
- hsa-miR-449b-5p
- hsa-miR-4447
- hsa-miR-221-3p
- hsa-miR-6798-5p
- hsa-miR-9-5p
- hsa-miR-217-5p
- hsa-miR-197-3p
- hsa-miR-4474-5p
- hsa-miR-22-3p
- hsa-miR-497-5p
- hsa-miR-92a-3p
- hsa-miR-34a-3p
- hsa-miR-199a-5p
- hsa-miR-192-3p
- hsa-miR-142-5p
- hsa-miR-215-5p
- hsa-miR-200c-3p
- hsa-miR-1909-3p
- hsa-miR-6825-5p
- hsa-miR-122-5p
- hsa-miR-6838-5p
- hsa-miR-6722-3p
- hsa-miR-4472
- hsa-miR-6870-5p
- hsa-miR-34a-5p
- hsa-miR-16-5p
- hsa-miR-7111-5p
- hsa-miR-543
- hsa-miR-6510-5p
- hsa-miR-155-5p
- hsa-miR-216a-5p
- hsa-miR-6742-5p
- hsa-miR-449a
- hsa-miR-5698
- hsa-miR-124-3p
- hsa-miR-3151-5p
- hsa-miR-15b-5p
- hsa-miR-6799-5p
- hsa-miR-128-3p
- hsa-miR-126-3p
- hsa-miR-3619-5p
- hsa-miR-520c-3p
- hsa-miR-4723-5p
- hsa-miR-29c-3p
- hsa-miR-4716-3p
- hsa-miR-195-5p
- hsa-miR-181c-5p
- hsa-let-7c-5p
- hsa-miR-6794-5p
- hsa-miR-373-3p
- hsa-miR-6796-5p
- hsa-miR-155-3p
- hsa-miR-132-3p
- hsa-miR-422a
- hsa-miR-23b-3p
